KCNIP3 (potassium voltage-gated channel interacting protein 3)
Homo sapiens, ChEA3 tissue library, ovary

Content: genes co-expressed with the factor in samples of this tissue

Co-expressed genes (300):
FAM170B, RARRES2P7, PPP5D1P, SPATA12, RP11-293D9.2, RP5-1120P11.4, DSG1, CLDN20, TEKTL1, FAM86MP, CNN2P10, GOLGA2P10, TRMT112P4, CH17-140K24.8, EMX1, LA16C-60G3.7, RP11-413E6.2, RP11-382N13.6, GDF10, SLC6A2, ZNHIT1P1, GLRA4, OR4A17P, RP11-629O4.1, AC007040.11,
PHYKPL, E2F3P2, BGLAP, KRTAP13-1, FKBP4P8, FAM47A, NPAS1, PAQR3, TRPV3, GAS2L1P2, KLHL8, CNKSR1, RP11-536C10.11, LL22NC03-30E12.11, DLK1, LRRC3B, RAD17P2, PLA2G2F, RPL12P42, NANOGP9, RP4-785G19.2, AF228730.13, C14orf132, PHKA2, RSPO1,
TP73, SLAMF8, NBL1, U82695.5, DPH7, AC004381.8, ERVW-2, NCOA6, SLC6A12, RP1-164L12.1, RIMS3, THAP12P6, ACSBG1, NLGN3, SLC39A4, PPM1F, CTA-298G8.2, TRIM17, ARL4AP1, METTL21AP1, IGHV3OR16-13, TMEM130, RP11-294O2.1, TRPM5, CCDC12,
ANK2, RP11-212F11.1, OR10Q2P, CMIP, FKBP4P2, NHLRC1, GABRD, RNASE12, FABP5P3, DNAJA3, RP11-474N8.9, RAPSN, RP11-373A6.1, NUCLEOLINP1, RP11-540D14.8, ASTL, RPL29P30, TBC1D4, NOTUM, CIDEC, OR3A5P, GGTLC4P, IL2RA, TSPAN17, SLC1A5,
MATCAP1, ZDHHC12, CACNB1, BMPER, RP4-580O19.2, PDZD8, ZBTB46, DACH2, SALL4P5, KBTBD11-OT1, EPB41L1, SETP8, RP11-1217F2.1, BCRP4, TCF7, PHB1P18, HCG4B, OR7E162P, SPDYE5, OR7A15P, KCNK10, RP11-63E16.1, OR6K5P, TFAP2E, DUS4L,
ARHGEF16, GLI1, CREB5, RUMY1, ZBTB40, VEGFA, AQP8, RP1-69B13.2, RP11-61D1.3, MAD2L1, RP11-290O12.1, PRR5L, NLRP11, OR2B11, CICP12, PIK3R6, RIN2, RP13-346H10.2, RP1-37E16.12, ZNF514, ZMYND8, TSPAN15, SLC17A7, MTURN, RP13-128O4.3,
AC096582.8, IRGM, TSSK1A, ST8SIA1, RP11-307N16.7, WASH5P, AC011530.4, RPS7P1, KATNBL1P6, RP11-666F17.2, DUSP8P2, CYP4F23P, SLTM, PRDM14, XAGE5, PLAGL1, OR7E38P, TEX10, IGF2BP1, NRXN1, PLEKHN1, DPYSL5, UBE2V1P5, SOD3, RP11-231C14.6,
SOX18, CEBPE, ZNF3, ZNF793, GIGYF2, ZSWIM7, KCNJ11, ELOA3DP, CCDC127, MTSS2, NPAS2, PLCH2, SMG7, ZNF526, SLC2A11, DUSP8P1, MAP2K1, TBKBP1, TEKT5, ZNF865, MAFK, HDHD5, RP1-99E18.2, ASIP, ONECUT3,
DDTP1, MTND4P5, PPP2R2B, RGS11, RASA4B, SEMA4C, L3MBTL1, AP000350.10, AJM1, AC105342.1, IFITM4P, LPO, MS4A2, SIRT5, HSPB7, SPOPL, C19orf67, TJP3, PPP1R13B, TMEM74, ZBED8, ZNF462, RP11-392O18.2, CYP2W1, ZNF707,
POM121C, PEX14, ST18, UGT2A3P7, CCDC183, NOVA2, CYP4F60P, SEPTIN6, CYSRT1, AC007163.1, CACFD1, ZNF71, WNT5A, MTRF1LP1, LIAS, EPB41L5, CNNM4, DNAI1, GLIS2, RPL12P7, ITFG2, SEMA6C, FAM9C, NAB2, RSPO3,
ZNF12, RPL23AP35, BCORL1, CTNS, PRIMA1, LRRC74B, TIMM29, TMEM39B, MTRNR2L5, GIT2, RP4-559A3.7, CTD-3222D19.2, CTD-3148I10.9, CSTF1, IRF2BPL, IGHV7-56, DUSP9, HLA-H, LRRC24, SLC25A11, EPN2, SLC25A34, C17orf107, AC004066.2, RP11-1360M22.2,
RPL17P49, ANO9, LRRC73, DIAPH2, TBC1D3B, TLR9, FAM110D, RP11-807C20.2, KLHL26, ZNF484, HMGB1P39, RP1-283E3.4, MTND4LP3, TMEM240, GOLIM4, CCT6A, DEPDC5, AC079112.1, H3P4, CSMD2, WDR20, IAPP, ZNRF3, AC019109.1, AGPAT2
